Disease: congenital fibrosis of extraocular muscles type 1
Species: Homo sapiens
Database: GenCC gene-disease validity submissions
Identifier: MONDO:0021083

Genes (1):
- KIF21A (kinesin family member 21A): strong (autosomal dominant, Genomics England PanelApp); strong (autosomal dominant, Labcorp Genetics (formerly Invitae)) PMID:14595441 PMID:15621876; strong (autosomal dominant, Laboratory for Molecular Medicine); definitive (autosomal dominant, G2P) PMID:14595441 PMID:15621876; 1 more
